TG(20:0/20:2n6/20:1(11Z))
Homo sapiens, Harmonizome dataset HMDB Metabolites of Enzymes

Link: http://www.hmdb.ca/metabolites/HMDB45926
Set type: metabolite
Association: protein-metabolite associations by manual literature curation
Measurement: association by literature curation

Genes (34):
- LIPA (lipase A, lysosomal acid type)
- SLC27A1 (solute carrier family 27 member 1)
- APOE (apolipoprotein E)
- LIPC (lipase C, hepatic type)
- CETP (cholesteryl ester transfer protein)
- DGAT1 (diacylglycerol O-acyltransferase 1)
- APOA4 (apolipoprotein A4)
- CPT2 (carnitine palmitoyltransferase 2)
- LIPG (lipase G, endothelial type)
- CD36 (CD36 molecule (CD36 blood group))
- LPL (lipoprotein lipase)
- PNLIP (pancreatic lipase)
- P4HB (prolyl 4-hydroxylase subunit beta)
- CPT1B (carnitine palmitoyltransferase 1B)
- CES1 (carboxylesterase 1)
- PNLIPRP1 (pancreatic lipase related protein 1)
- APOB (apolipoprotein B)
- MOGAT3 (monoacylglycerol O-acyltransferase 3)
- APOA1 (apolipoprotein A1)
- APOC3 (apolipoprotein C3)
- DGAT2 (diacylglycerol O-acyltransferase 2)
- MOGAT2 (monoacylglycerol O-acyltransferase 2)
- CEL (carboxyl ester lipase)
- PNPLA3 (patatin like domain 3, 1-acylglycerol-3-phosphate O-acyltransferase)
- MOGAT1 (monoacylglycerol O-acyltransferase 1)
- PNPLA4 (patatin like domain 4, phospholipase and triacylglycerol lipase)
- LIPF (lipase F, gastric type)
- PLB1 (phospholipase B1)
- LIPE (lipase E, hormone sensitive type)
- APOA5 (apolipoprotein A5)
- MGLL (monoglyceride lipase)
- MTTP (microsomal triglyceride transfer protein)
- PNLIPRP2 (pancreatic lipase related protein 2 (gene/pseudogene))
- CPT1A (carnitine palmitoyltransferase 1A)
